METALLOTHIONEIN NODE595
Homo sapiens, SignatureDB (Staudt laboratory)

Genes (7):
- MT1E
- MT1F
- MT1G
- MT1H
- MT1HL1
- MT1X
- MT2A
